FXYD5 (Homo sapiens): relations recorded in MSigDB transcription factor motif sets

FXYD5 has its expression controlled by ELF2; ETS1; ETS2; ETV7; GABPA; GABPB2; HNF1A; IRF1; IRF2.